GO term: developmental cell growth
Species: Danio rerio
Database: Gene Ontology annotations
Description: The growth of a cell, where growth contributes to the progression of the cell over time from one condition to another.
Identifier: GO:0048588
Synonyms: developmental growth of a unicellular organism
Parent terms: is a cell growth; is a developmental growth; part of cell development
Child terms with annotated genes: oocyte growth (2); collateral sprouting (1); neuron projection extension (36)
Aspect: biological process
Evidence codes: IMP mutant phenotype

Genes annotated directly (1):
- celf1 (cugbp, Elav-like family member 1): involved in, IMP PMID:24005864

Further genes annotated to more specific terms (39):
col19a1 col4a5 col4a6 col6a3 cyfip1 dcaf13 dcc fam53b fus gemin2 grnb impact isl1a isl2a katna1 llph myo10l1 myo10l3 myo9ab nanos3 nos1 nrn1a nrn1la plxna3 plxnb1a
plxnb1b robo3 sema5a sema5ba smn1 spast ssna1 tardbpa thsd7aa tmem108 tnn tppp2 trarg1a ubap1
